# Dystonia 17

Organism: Homo sapiens
Source: Enrichr library Rare Diseases AutoRIF ARCHS4 Predictions
Set type: genes associated with a disease
Resource: https://amp.pharm.mssm.edu/geneshot/

Genes (200):
KCNQ2, SYN2, SNAP25, CLIP2, SYT1, KCNH3, CLIP3, TMEM59L, SEPTIN4, PRKAR1B, DLGAP1, CNTNAP1, KCNS1, SYN1, DIRAS2, SV2B, SLC25A23, LYNX1, RIMS3, APLP1, DDN, PHYHIP, VAMP2, STX1A, NPTXR,
PDZD4, GABBR1, RUSC2, SIRPA, ATP2B3, NPTX1, SLC12A5, KCNJ4, MTSS2, TPPP, MGAT5B, RP5-1187M17.10, HPCA, ADAM11, MEGF8, MAP1A, ATN1, ATP1A3, STX1B, ATP6V0A1, NCS1, NDRG2, KIF5A, KIF1A, FAIM2,
NGEF, RAB6B, CDC42BPB, GABRA1, PKD1, MAP4, ARL8A, MAPRE3, PC, IGSF8, PNMA8B, PLEKHM2, CHRM1, DAGLA, LGI3, KCNC3, CAMTA2, TMEM151B, DNM1, PI4KA, NCDN, NACC2, SNPH, TAOK2, PIP5K1C,
CAMK2B, GDI1, AGAP3, CA11, IDS, CHN1, SEPTIN5, ANKRD24, KIAA0513, YWHAG, RAB3A, CCK, KCNJ9, DIRAS1, PPFIA4, PPFIA3, SYP, KLC2, GPRC5B, SLC8A2, CASKIN1, SNCB, CAMKK2, ADGRB2, GNAO1,
ITPK1, RUNDC3A, DCTN1, SLC17A7, CABP1, MTURN, SCAF1, FBXL16, MAPK8IP1, ASPNAT, CAMK2A, KCNT1, BRSK1, ACAP3, BSN, NRXN2, LMTK3, SULT4A1, BCL2L2, PSD, TEF, GABRD, AK5, STXBP1, GAS7,
PCDHGC5, IQSEC2, PPP3R1, TUBB4A, EPB41L1, HCN2, SLC6A17, PHF24, HPCAL4, KIF3C, CALM3, CPLX1, CADM3, SPTBN4, MINK1, CEND1, VSNL1, MAPK8IP3, THRA, ABR, PACSIN1, SPTAN1, SCAMP5, PAQR6, MAP3K10,
KCNC1, B3GAT1, CLSTN3, ARHGEF25, ABCA2, FAM168A, GRIN1, CHD5, SLC6A1, IQSEC3, FAM163B, DNAJB2, ATP2B2, RAP1GAP, JPH3, CPLX2, ZC3H7B, SNAP91, RPH3A, NRGN, TOLLIP, ADORA1, SYNGR1, TOM1L2, RASGRF1,
NDRG4, GIT1, CTIF, SPRYD3, WBP2, FBXO41, AGAP2, SLC1A2, GABARAPL1, SLC6A7, SCN1B, UNC5A, FAM131B, SCN2B, OLFM1, PPP2R2C, KCNA2, SBF1, DLG4, DNAJC6, SLC22A17, PPP2R5B, MAPK8IP2, YWHAH, UNC13A
